PMC3904823-pone.0084611.s008.docx-0-DOX On MCF7 73 - DOWN 1
Homo sapiens, Enrichr library Rummagene signatures

Study: PMC3904823
Set type: gene sets mined from supplementary tables of open-access papers
Resource: https://rummagene.com/

Labelled down (69):
CKS1B, H2AZ1, MT2A, FEN1, CDT1, H4C13, MT1X, PCP4, H2AC8, CCNB2, NUSAP1, CCNF, IGFBP5, AURKA, PTTG2, H3C14, FOSB, PRC1, H4C14, GFRA1, H4C6, UBE2C, TOP2A, CKS2, H4C3,
CDC20, CENPN, H4C16, H1-3, H4C2, PHGDH, H4C15, CDCA3, CDCA5, MUC1, H4C4, H3C13, LCN2, H4C12, PTTG3P, CDKN3, H4C5, CCN2, MYB, MCM7, CA2, PCLAF, H4C9, FOS, SPC24,
RFC4, TK1, KIFC1, H4C11, TUBA1B, H4C8, HEY2, H4C1, E2F2, PTTG1, NUDT1, H1-5, HMGB2, H2AC4, RAMP3, CAV1, H3C15, GINS2, H2AC7
